ZNF280C (zinc finger protein 280C)
Homo sapiens, ChIP-Atlas target genes

Method: ChIP-seq peaks within 1 kb of the transcription start site, averaged over public experiments; at most 1,000 genes are listed

Genes ranked by mean peak score (773):
RFX7 ACBD4 CCDC144A UCKL1 ATP5MC2 CHMP4B IFRD2 FEM1A UBAC1 CLPB ORMDL3 PAFAH2 PPP6C PHF12 BANP AP2A2 ZNF335 RAPGEF1 WDPCP MDH1 TBL3 VCPIP1 C8orf44-SGK3 CALCOCO1 TSNAXIP1
RANBP10 ST3GAL2 DDX23 BOD1 GTF2H4 NUDCD1 TMEM170A SRCIN1 FBXL19 MED23 RBM17 SSNA1 ANAPC2 ZFYVE1 SF3A3 PEMT INVS ERP44 DSTYK IFTAP ABCF2 UNK ZNF444 RBIS CTDP1
RPS20 ZNF337 ZNF565 ZNF146 POLR2J3 ZNF554 NEK10 ELOC OXR1 TOR1AIP1 TMEM208 SLC35B4 FBXL9P TMEM115 NPRL2 CYB561D2 FBXW11 RPS7 LINGO1 RBL1 PABPC1 PPP1R12B ZNF497 AHCY MMACHC
CCDC163 NCDN KIAA0319L DCP1A PRCC SYMPK FOXA3 VIPAS39 AHSA1 CAPN15 AP2S1 MRPL24 ATP5F1D MAF1 CYP4F11 PDE6D COPS7B CALR3 C19orf44 SCRIB DFFA PPRC1 CIAO3 INTS9 HMBOX1
ZNF383 CWC25 TMEM101 SNX17 EIF2B4 SLC4A2 CDK5 ZNF527 CLEC16A SGSM1 ZFYVE28 CFAP99 UQCC4 SCAF1 HIKESHI EIF2S2 RPL8 PNPLA6 OSCAR NDUFA3 TFPT PRPF31 TFEB CCDC90B VPS50
HEPACAM2 C1orf159 TOR2A ZNF133 ZSCAN22 DRG2 NOC4L DDX51 ZNF850 RTTN RPL6 PANK3 TTC33 TRIP4 TMEM141 JOSD2 DNAJC11 SLC25A19 PRR14 AURKAIP1 COX16 RBBP5 COMTD1 MED4 CNOT1
ZCCHC4 ARHGAP22 TRUB2 COQ4 CDK8 CAPN10 TMTC3 CEP290 TRABD NMT1 DCAKD ZNF140 UBXN4 PRRG2 NOSIP AP1G1 TSC2 SIRT2 NTHL1 NFKBIB ING4 CCDC59 DTD1 ADRM1 ASB6
CCDC124 KDM3B GSPT1 USP31 TIMM22 ZNF829 ZNF568 ZNF566 TMEM127 RSPH4A MED27 CIAO1 ZNF260 ZBTB45 UBR2 SCNM1 LYSMD1 LARS1 DPH7 SMARCAL1 NUP153 RPGRIP1L RIN3 FTO THRAP3
SORBS1 CRTC2 CDK5RAP2 SLX4IP IFRD1 GCLM STK25 PIGU KBTBD7 SPRING1 RNFT2 RANGAP1 FXN TMEM59 RALGAPA2 CCDC150 DDX47 BUB1B GDAP1 ZNF420 REXO4 RTEL1 CACNB3 MICOS13 HSD11B1L
GFM1 NOL7 NUP214 GSK3A ZNF268 SNX16 POGLUT2 BIVM FBXW5 C8G CHCHD6 TPK1 PHB1 RBM6 DUS3L BTRC USP48 PAXX MRPL21 IGHMBP2 BICD2 TIPARP WRNIP1 TP53I11 TSN
NOP14 GRK4 TSSC4 SKIC2 NELFE ZNF56P UBE2QL1 NEDD8-MDP1 NEDD8 GMPR2 MTCL2 METTL26 CNPY2 ZDHHC12 SUFU CIC ACTR1A ZNF26 RPIA RALBP1 COMMD9 PRPF6 KBTBD6 B9D1 AHCYL2
RNF24 SNAPC3 STX16 DNAAF3 ZNF189 MRPL50 CORO1C ADAMTS10 NDUFS7 ARSA PANK4 FASTKD1 ZNF548 TSEN54 CHCHD3 CASKIN2 DNM1 CIZ1 ZNF773 MED15 DYNC2I2 CHST12 TMEM245 PSMD9 HPD
C2CD2 ATP5PO ZFYVE19 DNAJC17 MAPKAPK5 C12orf43 SLC14A2 RAB1A KXD1 NOC3L DYNC1I2 DERL1 SUGP1 SPHK2 RPL18 RAB7B MAU2 CCDC174 MADCAM1 DMAP1 MAX COASY INO80B GPR137 THAP1
KMT2B DHX8 SHPK RPLP2 CTNS TTC38 ST6GALNAC6 SLC38A7 TBX6 HSPH1 METTL14 KLHL8 RHOF CCAR2 ZNF224 MED11 DDX18 ZNF862 MRPS31 SSBP1 UBFD1 TIMM21 GTF2H3 FBXO15 EIF2B1
EARS2 CTU1 ASXL1 THAP11 SSR3 RAD51B NLRX1 DOLPP1 METTL9 UBQLN4 NELFA LAMTOR2 KPTN ESCO2 CIAO2A SNRPD3 GUCD1 ATG4C PPP1R7 PASK TRAPPC3 SOX6 C11orf58 TDRD7 IPO13
ZNF225 NTAN1 SRRD MGRN1 HPS4 C19orf53 TCTN3 RASD2 ISY1-RAB43 ISY1 DGAT1 TENT2 MRPS15 FIS1 DPM2 ADPRS TXNDC9 EIF5B CBX4 ZNF169 TRAK2 STRADB SIRT5 PSMD6 PLPPR2
AP5S1 LSM11 DHRS13 ZNF165 OPA1 FAM133B EPHB3 DNM1L LGR6 STAU1 PDE4A ARFGEF2 TNFAIP1 IFT20 FCSK BIRC5 ZNRD2 SLC29A3 TCIRG1 NR6A1 MRPS26 LOC101928764 PSMD11 MARS1 GLTPD2
ARHGAP9 LYPD5 KCNK5 CCDC77 ADPGK ZNF471 ZNF343 THOC6 HCFC1R1 TIMM13 SETD1A FOXK1 DYNC2LI1 CCDC71L ZNF227 XKR8 VPS9D1 TMEM179B SMG5 ARHGEF1 VEZT TMED10 THYN1 STX18 NRTN
FGD6 AP5B1 ACAD8 FAM185A SEC11C QTRT2 NUF2 MPI CCDC191 TRIAP1 TIMM10 SIRT4 RPL12 NAA20 LRSAM1 EHBP1L1 TM9SF4 TKT GATB CACTIN PA2G4 RSAD1 ROM1 PRPF4 PNKD
EML3 CDC26 AAMP TMEM230 NUCKS1 GABPA ATP5PF SCYL3 RNASEH2C COXFA4L3 ZW10 ZNF384 ZMAT5 UQCR10 RUVBL1 RPS26 COMMD2 BMS1 UBE2I PHLPP1 LIN37 GID4 EIF1B BET1 ATPAF2
TBP PSMB1 NUP107 MRPL54 COX7C APBA3 AHCTF1 ZNF891 ZNF10 UFSP2 SNX5 PPIL4 NDUFB10 MGME1 RIDA POP1 HSP90B1 DPF1 CXXC1 C19orf25 ALG10B CDC25B RAB30 PDCL NDUFV1
TUBGCP6 HDAC8 GLIS2 GALM ATL3 UBE2V2 RAB5IF MTMR14 TIGD6 SSU72 SERBP1 PRAME PPP2R2A HMGXB3 EIF1AD BANF1 RPL27 PGM2L1 GFUS ALKBH3 ACTN2 VAMP7 SUPV3L1 MTMR9 ATG16L1
TMEM258 THAP4 LETM1 FEN1 CAND1 ATG4B ZC3H10 PNMA6E NOD2 EXO1 CPEB4 WDR38 WBP2 NDUFS3 MRPL39 LUC7L2 LMAN2 KBTBD4 ING3 FMC1-LUC7L2 ZNF688 ZNF302 SLC44A1 PTPRU SNAP47
JMJD4 GTF3C5 EIF2D TTC13 SESN1 MITF CEP57L1 ZNF460 HTRA2 TARBP2 SNRPB2 RPS3 PLK5 LHPP HEXIM2 ELP6 EFTUD2 DNAAF19 TOGARAM1 SRSF11 NDC80 SLC60A2 METTL4 LRRC40 KLHL28
DLGAP3 TEPSIN NDUFAF8 LRIG2 EMC4 ARHGAP39 TPR SRRM2 SLC35B1 RABAC1 PKN3 ODR4 FNTB AP2M1 ZNF436 VANGL1 SLMAP ROBO3 WAPL ZNF582 PIGBOS1 PIGB OXNAD1 NAT10 FRA10AC1
DPH3 SAAL1 CEP128 SLC25A16 COQ8B VPS36 UBE4A SECISBP2 NMNAT1 LZIC KIF16B AARS2 ZNF233 PLAA IFT74 GADD45B ZSCAN25 ZNF583 TSACC SCAMP4 HEY1 CCT3 ADAT3 PRKCI MRPL45
ZNF446 SNX29 MVB12A PARL NDUFS2 SPDYE14 SPDYE10 RPS14 NARS1 ECE1 RBM42 NAGPA EXOSC4 ASGR2 ZCWPW1 MEPCE COL6A1 SERF2 ELL3 DUS2 DDX28 SLC33A2 ERRFI1 BUB3 VKORC1
SELL ADAM15 LRRC59 HSPA13 CPPED1 STARD10 NCBP2AS2 NCBP2 LRRC8A KYAT1 BRAP ACAD10 PCSK1N NYAP1 MEA1 KLHDC3 GAPVD1 ADPRHL1 WDR46 TUFM SH2B1 PFDN6 PCM1 NUP205 ESPNL
ZNF112 UTP3 PEF1 ZKSCAN5 SNAPC5 SKP2 LMBRD2 EIF3F COA3 CNTD1 ZNF500 SPEF1 PRUNE1 PGK1 MINDY1 DDX49 COPE TEX19 DHX33 UBE3B CEP97 ZNF3 TOR1A LANCL2 WDR53
TXLNB FBXO45 PHF23 MRPS28 LRFN3 KDM5A HAUS7 ZNF790 ZNF345 WHR1 SMIM12 NAE1 DXO CD300A VTI1B INTS1 DPP8 PSMC5 FTSJ3 SLX1B SLX1A NAA38 CYB5D1 BOLA2B BOLA2-SMG1P6
BOLA2 RASGRF2 SF3A1 NDUFB2 CCDC157 BORCS7 ABRAXAS2 EXOSC6 ZMPSTE24 PSMC4 RILPL1 C1orf174 FBXW9 TMEM67 CDK11A CCDC187 BOD1L1 TERF2 TRMT2A TIAL1 RANBP1 RRS1 CADM4
